protein metabolic process
Mus musculus, miEAA, miRPathDB GO Biological process mature

microRNAs (11):
- mmu-miR-34b-3p
- mmu-miR-3080-3p
- mmu-miR-7650-3p
- mmu-miR-1936
- mmu-miR-501-5p
- mmu-miR-582-5p
- mmu-miR-1960
- mmu-miR-532-5p
- mmu-miR-1191b-3p
- mmu-miR-206-3p
- mmu-miR-1905
